Organism: Homo sapiens
Source: LncTarD

Positively regulated targets (1):
- FOXA1 (forkhead box A1): Malignant glioma, ceRNA(miR-760), cell proliferation(+);cell migration(+);cell invasion(+);apoptosis process(-); PMID 30914197

Regulator (lncRNA or gene): LOC730100
